DTX3L (Homo sapiens): relations recorded in MSigDB transcription factor motif sets

DTX3L has its expression controlled by IRF1; IRF2; IRF7; IRF8; STAT1; STAT2.